Organism: Homo sapiens
Source: Enrichr library Rummagene transcription factors
Set type: gene sets mined from supplementary tables of open-access papers
Resource: https://rummagene.com/

Genes (46):
ANO6 ANXA2R BAZ2B BHLHE41 BMI1 CDK6 CDKN1B CDKN2C CHSY3 COMMD3 COMMD3-BMI1 DHRS7 DLX5 DOCK8 EIF4E3 FAF1 FOXD4 FOXD4L1 FOXD4L3 FOXD4L4 FOXD4L5 FOXD4L6 FOXP1 GPR27 HOXA10
HOXA11 HOXA13 HOXA7 HOXA9 MCOLN2 MCOLN3 MLLT10 MMRN1 NSMAF P2RY1 PCNX4 PLAC8 PROK2 SCAF11 SKIDA1 SLC35D1 TAPT1 TCF12 TMEM117 TWF1 ZEB2

Gene list: PMC5263239-mmc2.xls-ML2 - MLL-AF6-Non-spreading Targets Gene Names 65 Unique KMT2A
Study: PMC5263239
